metabolic dysfunction-associated steatohepatitis
Mus musculus, Alliance of Genome Resources disease annotations

A metabolic dysfunction-associated steatotic liver disease characterized by the presence of inflammation with hepatocyte injury such as ballooning, with or without fibrosis.

Identifier: DOID:0080547
Synonyms: MASH; NASH; non-alcoholic steatohepatitis; nonalcoholic steatohepatitis
Parent terms: is a metabolic dysfunction-associated steatotic liver disease
Evidence codes: IEA electronic annotation; TAS traceable author statement

Associated genes (63):
- Vwf (Von Willebrand factor): marker via orthology, IEA based on VWF (Hsa)
- Ripk3 (receptor-interacting serine-threonine kinase 3): marker via orthology, IEA based on RIPK3 (Hsa)
- Pink1 (PTEN induced putative kinase 1): marker via orthology, IEA based on Pink1 (Rno)
- Cldn1 (claudin 1): marker via orthology, IEA based on CLDN1 (Hsa), Cldn1 (Rno)
- Icam1 (intercellular adhesion molecule 1): marker via orthology, IEA based on ICAM1 (Hsa)
- Cpt1a (carnitine palmitoyltransferase 1a, liver): marker via orthology, IEA based on Cpt1a (Rno)
- Mir222 (microRNA 222): marker via orthology, IEA based on MIR222 (Hsa)
- Col1a1 (collagen, type I, alpha 1): marker via orthology, IEA based on Col1a1 (Rno)
- Tlr4 (toll-like receptor 4): marker via orthology, IEA based on Tlr4 (Rno)
- Atg7 (autophagy related 7): marker via orthology, IEA based on Atg7 (Rno)
- Htr2b (5-hydroxytryptamine (serotonin) receptor 2B): implicated via orthology, IEA based on HTR2B (Hsa)
- Ccl2 (C-C motif chemokine ligand 2): marker via orthology, IEA based on CCL2 (Hsa); IEA based on Ccl2 (Rno)
- Amfr (autocrine motility factor receptor): implicated, TAS (Amfr<Gt(IST12797A11)Tigm>) PMID:25789613
- Adipor2 (adiponectin receptor 2): marker via orthology, IEA based on Adipor2 (Rno)
- Acaca (acetyl-Coenzyme A carboxylase alpha): marker via orthology, IEA based on Acaca (Rno)
- Nr1h4 (nuclear receptor subfamily 1, group H, member 4): marker via orthology, IEA based on NR1H4 (Hsa), Nr1h4 (Rno)
- Krt18 (keratin 18): implicated, TAS (Krt18<tm1Tmm>) PMID:27689336 | marker via orthology, IEA based on KRT18 (Hsa); IEA based on KRT18 (Hsa), Krt18 (Rno)
- Kif12 (kinesin family member 12): implicated, TAS (Kif12<em1Noh>) PMID:39920308
- Cd68 (CD68 antigen): marker via orthology, IEA based on CD68 (Hsa); IEA based on Cd68 (Rno)
- Smad4 (SMAD family member 4): marker via orthology, IEA based on SMAD4 (Hsa)
- Hspa5 (heat shock protein family A (Hsp70) member 5): marker via orthology, IEA based on Hspa5 (Rno)
- Chit1 (chitinase 1): marker via orthology, IEA based on Chit1 (Rno)
- Cyp7a1 (cytochrome P450, family 7, subfamily a, polypeptide 1): marker via orthology, IEA based on CYP7A1 (Hsa), Cyp7a1 (Rno)
- Pdgfrb (platelet derived growth factor receptor, beta polypeptide): marker via orthology, IEA based on Pdgfrb (Rno)
- Pck1 (phosphoenolpyruvate carboxykinase 1, cytosolic): marker via orthology, IEA based on Pck1 (Rno)
- Mc4r (melanocortin 4 receptor): implicated, TAS (Mc4r<tm1Matsu>) PMID:31990961
- Nfe2l2 (nuclear factor, erythroid derived 2, like 2): marker via orthology, IEA based on Nfe2l2 (Rno)
- Lbp (lipopolysaccharide binding protein): marker via orthology, IEA based on Lbp (Rno)
- Mir223 (microRNA 223): marker via orthology, IEA based on MIR223 (Hsa)
- Sod2 (superoxide dismutase 2, mitochondrial): marker via orthology, IEA based on Sod2 (Rno) | implicated via orthology, IEA based on SOD2 (Hsa)
- Serpinf1 (serine (or cysteine) peptidase inhibitor, clade F, member 1): implicated via orthology, IEA based on SERPINF1 (Hsa)
- Apoa1 (apolipoprotein A-I): marker via orthology, IEA based on Apoa1 (Rno) | implicated via orthology, IEA based on APOA1 (Hsa)
- Timp1 (tissue inhibitor of metalloproteinase 1): marker via orthology, IEA based on Timp1 (Rno)
- Il10 (interleukin 10): implicated via orthology, IEA based on IL10 (Hsa) | marker via orthology, IEA based on Il10 (Rno)
- Bnip3l (BCL2/adenovirus E1B interacting protein 3-like): marker via orthology, IEA based on Bnip3l (Rno)
- Il6 (interleukin 6): implicated via orthology, IEA based on IL6 (Hsa) | marker via orthology, IEA based on Il6 (Rno)
- Nwd1 (NACHT and WD repeat domain containing 1): implicated, TAS (Nwd1<em2.1Sisa>) PMID:40069352
- Mir221 (microRNA 221): marker via orthology, IEA based on MIR221 (Hsa)
- Acer3 (alkaline ceramidase 3): marker via orthology, IEA based on ACER3 (Hsa)
- Lepr (leptin receptor): implicated via orthology, IEA based on LEPR (Hsa); IEA based on Lepr (Rno)
- Atg5 (autophagy related 5): marker via orthology, IEA based on Atg5 (Rno)
- Cyp27a1 (cytochrome P450, family 27, subfamily a, polypeptide 1): marker via orthology, IEA based on CYP27A1 (Hsa)
- Ubd (ubiquitin D): marker via orthology, IEA based on UBD (Hsa)
- Azgp1 (alpha-2-glycoprotein 1, zinc): marker via orthology, IEA based on Azgp1 (Rno)
- Prkn (parkin RBR E3 ubiquitin protein ligase): marker via orthology, IEA based on Prkn (Rno)
- Gpbar1 (G protein-coupled bile acid receptor 1): marker via orthology, IEA based on Gpbar1 (Rno)
- Scd1 (stearoyl-Coenzyme A desaturase 1): marker via orthology, IEA based on Scd (Rno)
- Ccl12 (C-C motif chemokine ligand 12): marker via orthology, IEA based on CCL2 (Hsa)
- Srebf1 (sterol regulatory element binding transcription factor 1): marker via orthology, IEA based on Srebf1 (Rno)
- Ccl5 (C-C motif chemokine ligand 5): marker via orthology, IEA based on CCL5 (Hsa)
- Sod1 (superoxide dismutase 1, soluble): marker via orthology, IEA based on Sod1 (Rno)
- Atg12 (autophagy related 12): marker via orthology, IEA based on Atg12 (Rno)
- Tnf (tumor necrosis factor): marker via orthology, IEA based on Tnf (Rno)
- Nox4 (NADPH oxidase 4): marker via orthology, IEA based on Nox4 (Rno)
- Sphk2 (sphingosine kinase 2): implicated via orthology, IEA based on sphk2 (Dre)
- Cxcl10 (C-X-C motif chemokine ligand 10): marker via orthology, IEA based on CXCL10 (Hsa)
- Nos2 (nitric oxide synthase 2, inducible): marker via orthology, IEA based on Nos2 (Rno)
- Ulk1 (unc-51 like kinase 1): marker via orthology, IEA based on Ulk1 (Rno)
- Irf5 (interferon regulatory factor 5): marker via orthology, IEA based on IRF5 (Hsa)
- Mlxipl (MLX interacting protein-like): marker via orthology, IEA based on Mlxipl (Rno)
- Nfkb1 (nuclear factor of kappa light polypeptide gene enhancer in B cells 1, p105): marker via orthology, IEA based on Nfkb1 (Rno)
- Birc3 (baculoviral IAP repeat-containing 3): marker via orthology, IEA based on BIRC3 (Hsa)
- Adra2a (adrenergic receptor, alpha 2a): marker via orthology, IEA based on ADRA2A (Hsa)
